ZNF791 (zinc finger protein 791)
Homo sapiens, ChEA3 tissue library, innate immunity

Content: genes co-expressed with the factor in samples of this tissue

Co-expressed genes (300):
GABPB2, FAM228B, CYP3A5, ZNF891, RASEF, NPFFR1, SLC35A3, C2orf81, GPALPP1, CNOT7, NOPCHAP1, ZNF26, GSDMB, KLRD1, ASB3, ADAMTSL3, ZNF383, FAM221A, ZBTB25, C15orf40, RAD54L2, MMS22L, SPINK9, ZBTB8B, TRIM73,
SLC35E3, RPS6KA5, ZNF121, AFG2A, CFAP54, METTL8, TBC1D8B, SULT1B1, CYP46A1, GTF2IRD2, WDPCP, U2AF1L4, MTO1, GUSBP3, PGM5P2, TAF8, MCF2L2, EFHC1, RPAP2, NEK5, CA5A, C4orf36, ZNF431, ZBTB8A, PGBD4,
GPLD1, ZNF70, ZNF562, TMEM212, LCLAT1, RP11-111M22.2, FRK, CHST6, MRE11, ZNF556, ZNF829, PUS7L, GSTO2, USP8, CFAP69, ZNF426, TRIM72, SCAND2P, MGA, TFAP4, ZNF788P, ZNF83, TRIM59, DNASE1, C2CD3,
YAF2, RSKR, TRIM52, CHST12, RNFT2, HNRNPA1P54, RIMS2, NANOG, KPNA5, SEPTIN7P2, MIPOL1, ADAM32, ZC3H8, SENP5, FSIP2, ZNF850, TOGARAM2, ZNF37BP, MDM4, YIPF4, ALG14, SLC25A16, PKD1L2, CCDC122, COG8,
PLPP2, PCDHB1, MANSC1, GCNT3, WDR31, TRAPPC2, MGAT4C, TMEM45A, SAG, RP11-307A17.2, ORC4, GANC, KIAA1328, ZNF527, MYLK3, CCNB3P1, ZNF397, MAB21L3, CNOT2, KCNB1, CDKL5, FAM241A, EXPH5, XPNPEP3, SPIRE2,
NEDD4, ZNF546, REXO1L1P, TBC1D32, AC009060.1, ERBB3, SLC27A5, TMPRSS4, ZNF490, FBXL18, MYO15A, GRAMD4P3, SKINT1L, CYB5R5, SLC24A2, CFAP74, HERC2P8, PDE4C, SUZ12P1, ZSCAN30, ARID5B, ZNG1C, HERC2P5, SPP2, ABCC9,
LYRM7, TSPAN10, PLAG1, FANCD2, GDPGP1, CTD-2521M24.4, GEMIN6, ZNF835, DMAC2L, TFDP2, RP11-124L9.2, CA5B, CFAP92, TRIM41, FLVCR1, SPATA17, NOS1, GOLGA2P5, TTLL5, CEP41, POTEC, CNDP1, SCYL3, ZNF793, ZNF268,
HTN1, TTC19, NEUROD1, RP11-229P13.2, AC073065.3, IRAK1BP1, CYSLTR1, CFAP107, RBM22P2, KCNJ6, MARVELD2, EFCAB11, MS4A2, SLC9A4, EFCAB12, SPATA6L, NAALADL2, ZNF8, SLC25A45, FGF13, ZNF442, TRMT9B, SCLY, SRGAP1, SLC3A1,
SHOX, AARD, COL8A1, AC008565.1, TMEM182, EEF1A1P31, SLC28A2, RP11-24B13.2, CTD-2062F14.2, EFCAB5, PDZD8, DNAL1, ASTN2, DAPK2, RP11-38O23.4, SLC13A5, ANKRD36BP2, RIC8B, WHAMMP2, PPP1R13L, AC006509.7, EYA1, SHISA2, PRPF38B, NMD3,
ONECUT3, MTRFR, CYP4F8, KIR3DX1, ANKS1B, Z97634.3, INMT, FBXO15, PLA2R1, PCDHA5, SIX3, ZNF7, AC004386.4, CPEB1, LRRC57, KIF6, DCD, SCRG1, GNRHR2, GYG2P1, ZNF665, SLX4IP, DEPDC4, ZNF506, RNF168,
ELAPOR1, PRKAR2A, MIA2, RP11-324H7.1, ARHGEF26, POLB, PRSS27, SMAD2, MARCKSL1P2, CRPPA, ETFBKMT, TYRO3, INPP5F, DPP6, OSBPL6, XRCC2, TCF23, TRIML2, HYKK, CLDN11, ZNF587, RP5-994D16.11, HSD17B2, WDR43, TMEM116,
CACNA1D, MPV17L, FGF8, ABHD18, PPIAL4G, AC156455.2, KLB, SHH, PKP2, CCDC30, ZNF280B, PLD5, FUT2, WTIP, FAM107A, CDIN1, CDH19, C8orf34, CCDC169, KAT7, METTL21A, RP5-928E24.4, AKR1B15, AC073333.1, DAND5
